GO term: negative regulation of heart rate
Species: Bos taurus
Database: Gene Ontology annotations
Description: Any process that stops, prevents or reduces the frequency or rate of heart contraction.
Identifier: GO:0010459
Parent terms: is a regulation of heart rate; is a negative regulation of heart contraction
Aspect: biological process
Evidence codes: IBA biological aspect of ancestor; IEA electronic annotation; ISA sequence alignment; ISS sequence or structural similarity

Genes annotated directly (3):
- PLN (phospholamban): involved in, IBA; IEA
- FKBP1B (FKBP prolyl isomerase 1B): involved in, ISA PMID:12508222
- SPX (spexin hormone): involved in, ISS
